Organism: Mus musculus
Source: Gene Ontology annotations
Aspect: biological process
Evidence codes: IBA biological aspect of ancestor; IDA direct assay; IMP mutant phenotype; ISO sequence orthology

Genes annotated directly (3):
- Ada (adenosine deaminase): acts upstream of or within, IMP (occurs in esophagus) PMID:10720488; IMP (occurs in tongue) PMID:10720488; IMP (occurs in stomach proventricular region) PMID:10720488; IMP (occurs in jejunum) PMID:10720488; 50 more | involved in, IDA PMID:8672487; IBA
- Ak1 (adenylate kinase 1): involved in, ISO
- Mapda (N6-Methyl-AMP deaminase): involved in, IBA

GO term: inosine biosynthetic process
The chemical reactions and pathways resulting in the formation of inosine, hypoxanthine riboside, a nucleoside found free but not in combination in nucleic acids except in the anticodons of some tRNAs.
Identifier: GO:0046103
Synonyms: inosine anabolism; inosine biosynthesis; inosine formation; inosine synthesis
Parent terms: is a inosine metabolic process; is a purine ribonucleoside biosynthetic process
